# ligase inhibitor activity

Organism: Homo sapiens
Source: Gene Ontology annotations
Aspect: molecular function
Evidence codes: IDA direct assay

Binds to and stops, prevents or reduces the activity of a ligase.

Genes annotated directly (1):
- CDKN2A (cyclin dependent kinase inhibitor 2A): enables, IDA (has input MDM2; part of positive regulation of DNA damage response, signal transduction by p53 class mediator) PMID:9529249

Identifier: GO:0055104
Parent terms: is a enzyme inhibitor activity; is a ligase regulator activity
